increased size of the neural plate border
Xenopus tropicalis, Xenbase phenotype annotations

An increase in the size of the neural plate border.

Identifier: XPO:0129852
Synonyms: enlarged neural plate border

Genes whose perturbation gives this phenotype (1):
- ddx3x (DEAD-box helicase 3 X-linked): mRNA injection PMID:33318149
